# Enterovirus C109 VP3

Organism: Homo sapiens
Source: Enrichr library Virus-Host PPI P-HIPSTer 2020
Set type: human proteins that interact, or are predicted to interact, with a virus or viral protein
Resource: http://phipster.org/

Genes (44):
- YWHAG (tyrosine 3-monooxygenase/tryptophan 5-monooxygenase activation protein gamma)
- YWHAZ (tyrosine 3-monooxygenase/tryptophan 5-monooxygenase activation protein zeta)
- YWHAQ (tyrosine 3-monooxygenase/tryptophan 5-monooxygenase activation protein theta)
- GRB2 (growth factor receptor bound protein 2)
- SVEP1 (sushi, von Willebrand factor type A, EGF and pentraxin domain containing 1)
- SFN (stratifin)
- ICAM1 (intercellular adhesion molecule 1)
- CFHR3 (complement factor H related 3)
- LILRB2 (leukocyte immunoglobulin like receptor B2)
- NPM1 (nucleophosmin 1)
- ARHGEF4 (Rho guanine nucleotide exchange factor 4)
- CFH (complement factor H)
- SELP (selectin P)
- CSMD2 (CUB and Sushi multiple domains 2)
- APP (amyloid beta precursor protein)
- STAT3 (signal transducer and activator of transcription 3)
- ATP1B1 (ATPase Na+/K+ transporting subunit beta 1)
- C4BPB (complement component 4 binding protein beta)
- CD46 (CD46 molecule)
- VCAM1 (vascular cell adhesion molecule 1)
- CFHR4 (complement factor H related 4)
- CD55 (CD55 molecule (Cromer blood group))
- YWHAE (tyrosine 3-monooxygenase/tryptophan 5-monooxygenase activation protein epsilon)
- CD8A (CD8 subunit alpha)
- PFAS (phosphoribosylformylglycinamidine synthase)
- CSNK2A1 (casein kinase 2 alpha 1)
- ITSN1 (intersectin 1)
- CSMD1 (CUB and Sushi multiple domains 1)
- YWHAB (tyrosine 3-monooxygenase/tryptophan 5-monooxygenase activation protein beta)
- EP300 (EP300 lysine acetyltransferase)
- B2M (beta-2-microglobulin)
- GABBR1 (gamma-aminobutyric acid type B receptor subunit 1)
- SRC (SRC proto-oncogene, non-receptor tyrosine kinase)
- FBLN7 (fibulin 7)
- BAG3 (BAG cochaperone 3)
- CFHR1 (complement factor H related 1)
- FN1 (fibronectin 1)
- LILRB1 (leukocyte immunoglobulin like receptor B1)
- SRPX (sushi repeat containing protein X-linked)
- CFHR5 (complement factor H related 5)
- YWHAH (tyrosine 3-monooxygenase/tryptophan 5-monooxygenase activation protein eta)
- CFHR2 (complement factor H related 2)
- BRCA1 (BRCA1 DNA repair associated)
- STAT1 (signal transducer and activator of transcription 1)
